central nervous system projection neuron axonogenesis
Xenopus tropicalis, Gene Ontology annotations

Generation of a long process of a CNS neuron, that carries efferent (outgoing) action potentials from the cell body towards target cells in a different central nervous system region.

Identifier: GO:0021952
Parent terms: is a central nervous system neuron axonogenesis
Aspect: biological process
Evidence codes: IBA biological aspect of ancestor

Genes annotated directly (2):
- sptbn4 (spectrin, beta, non-erythrocytic 4): involved in, IBA
- kifbp (kinesin family binding protein): involved in, IBA
